Organism: Homo sapiens
Source: GTRD 20.06 (part 3 of 6)
Method: at least one ChIP-seq meta-cluster of the factor in the promoter, -1000 to +100 bp from the transcription start site

Bound genes, continued:
RNU6-125P ENSG00000267642 AP000842.1 GNAT2 MMGT1 ENSG00000260249 LMAN1L ENSG00000253516 CCL21 ARL8B POPDC2 C19orf38 LOC105371597 SLC26A3 GASK1B SPDYA DHX15 MATN4 ENSG00000250409 DEMA1 WRAP53 ENSG00000204787 RORB ENSG00000255063 MKLN1
LINC02751 AP001893.1 EPB41L4A SMARCC1 ENSG00000248853 LINC02669 ENSG00000215567 NOTCH3 RNU6-673P ENSG00000253971 SGIP1 OR6M3P RPL21P66 FAM3B RAB19 KIAA0753 C5orf47 PCOTH APBA2 ENSG00000264970 GIHCG ENSG00000215546 PDCD11 ENSG00000236940 RNY3P7
TESC ENSG00000177447 TOX4 OR1S1 CHMP1B2P AL589935.1 ENSG00000223745 SKIC2 CDC42P1 DIPK2A LOC124900291 SERAC1 VWDE BICRA MUC4 LRRC43 STOX2 IGHV3-11 AC108058.1 CSF3R ENSG00000270437 LOC124900520 EEF1B2P7 MIR4776-2 CENPUP2
RNU6-822P FAR2 CHCHD7 TMEM254 TACC2 SGCA ENSG00000259707 AL049775.2 ATP5MFP2 ENSG00000275069 ENSG00000242613 AC087752.3 PAGE5 NCKAP1 CCP110 LOC124903417 AL137246.1 PIP4K2A KCND1 CHD9 ENSG00000253798 BCAS3 ENSG00000253125 SEPTIN4-AS1 FLT3LG
ARNT AL022328.3 ENSG00000258038 OR4B2P GLIS2-AS1 ENSG00000218048 TPH1 ENSG00000255376 MAPKAPK2 TTLL7 HCFC2 MRPL55 NFIA RNU6-259P DGCR8 YY1AP1 RNU4-43P ENSG00000213232 CLCN6 AGMO PTPRM ENSG00000151327 ZNF804A ANKRD13A RARRES2P9
RPL18AP4 ENSG00000224121 ENSG00000259106 RNA5SP87 ARHGEF7 GRIN2C AL445237.1 EDC3 ENSG00000232750 POGZ AL138921.2 PRR23A AP005901.2 RPL17P7 IFNA5 TDRD5 KCNN2 NCOA2 AC010487.3 CCDC18 PIK3R4 AC079328.2 TMEM51-AS1 ENSG00000267312 PREP-AS1
COLGALT2 LRRC75A SYBU SCARNA21B ENSG00000216775 CKAP2L CDKL1 RPL21P100 ENSG00000214973 ENSG00000270447 ANKRD65 ENSG00000242244 MIR4448 CLN8 CCSER1 TRIM41 GFUS ENSG00000213174 ENSG00000280356 ENSG00000279517 ENSG00000255166 CACNB1 ARSA KLHDC2 TRIM8
RN7SL164P NUDT19P6 SDC2 RNU6-1035P ENSG00000237659 GRID1-AS2 ENSG00000248236 JTBP1 MT-TP LINC01969 CYP3A52P PIK3AP1 ENSG00000186743 NAF1 NRG3-AS1 LOC124905349 RNU6-1335P NIFKP9 AL138762.1 CHRNA2 PABPC1L APOLD1 PDHA2 ENSG00000259217 CREB5
ENSG00000258628 LARP1 STKLD1 GBP2 MRPL24 ENSG00000215270 PTPRG-AS1 CDC5L POLE4 IFNLR1 AC062032.1 LOC101929488 AC061975.1 CDC14A PRPF8 MIR153-2 ENSG00000223803 AKAP7 BX119904.2 CLNS1A TOP6BL ENSG00000226666 SLC12A1 VSIR GLO1
RPL21P65 AL109807.1 MIR5195 PHF8 ZNF85 PKHD1L1 IGHV8-51-1 DTD1 TIGAR ABI1 TBC1D15 ADAMTS18 RDX ENSG00000262400 RN7SL160P LOC105376588 OR2L8 LINC01447 ENSG00000224043 ENSG00000241416 WDR18 OR2W4P ENSG00000230079 STK32A GLP2R
NPC1L1 ENSG00000249779 DCSTAMP DDX39BP2 CELF3 ENSG00000279905 ENSG00000226183 IGKV2-30 THRSP ZNF582 SCLT1 ENSG00000255763 MIR26A1 MIR6753 THBS1 LOC105376060 WNT5A TRDD3 DIPK1A ZNF516 LOC105371200 ENSG00000213018 OR7E116P GTF2IP15 RNF215
KNTC1 ENSG00000235105 POGLUT3 ENSG00000228499 ADCY10P1 ENSG00000230946 LINC00028 CCL15 CTH PPP1R1AP1 PRKACA LINC01040 SEPTIN7P11 GRID1 KRTAP1-5 RNU6-789P RNU6-349P MIR378G ENSG00000187988 LOC124902964 SH3YL1 ENSG00000255493 RNU6-715P CSF2RA ADCY8
ENSG00000203462 AC119403.1 ENSG00000259137 BEND7 CYB5R2 ZNF510 MIS18A-AS1 ENSG00000222974 NKAP EHMT1 FOXP1 ENSG00000280151 MIR6829 ENSG00000224080 KIAA0586 OPCML MAGI2-AS3 PABPC4L AC012181.2 MED23 AP000350.6 KRT5 PEA15 DARS2 CPM
IGHV3-21 ENSG00000270664 TTC22 ENSG00000237298 ENSG00000178660 RN7SL538P ENSG00000233848 ANK2 ISYNA1P1 PSMC2P2 AC111198.1 EPHB6 ENSG00000259358 LINC01298 CD44 INSL5 ZP3 COL6A3 IL18RAP IFNA11P KRTAP6-1 ZNF582-DT NUDT9 ZNF705A ST18
PSME3IP1 SCARNA18B ENSG00000256704 ENSG00000227508 GRB2 LYPD6 GBE1 LOC392787 SPAG9 ENSG00000255257 ISG15 OR1L4 LOC124906350 ORAI3 ITPR3 ACAD9 ENSG00000224172 ENSG00000253820 ATP11A-AS1 FIRRM RNU7-96P RNF149 CUL3 PANK3P1 SLC13A5
RNU6-644P AP003465.2 ENSG00000255045 TUBB8P2 MIS12 LMBRD1 ENSG00000187481 MYT1L ENSG00000170647 AC022306.2 AC068789.1 ABCA7 ACVR1B WT1 CRNN AC097451.1 TMEM163 TOX3 ENSG00000169093 AC012513.1 RBM34 ATP5F1A MTMR3 FAM218A RNU6-821P
ENSG00000251112 PRPF4 LAMA5 MVB12B RPL34P27 MIR3166 ENSG00000267661 LOC124904802 ENSG00000247903 AL160004.1 RNU6-1238P AC004803.1 ENSG00000213770 RN7SL399P SENP8 MOV10L1 ENSG00000280200 LINC01925 ZNF331 ACAA2 ENSG00000259356 NAV1 OR51F4P ARHGAP42P3 ENSG00000271275
ENSG00000236414 ENSG00000240216 AC006141.1 PQBP1 RPP30 LOC100507336 ENSG00000261197 ADGB ENSG00000243116 TERF2 FERRY3 CAPZB TMEM244 AKR1C3 RNA5SP296 PSMD12P1 GAMT TCOF1 ENSG00000277598 NTN1 P2RY13 AC108066.1 SCNN1B PSG2 RN7SKP134
ENSG00000259630 CLVS2 ENSG00000231232 AL691515.2 MUC19 GPM6A ATG7 SLC45A2 ENSG00000241211 L3HYPDH VSTM2A ENSG00000260664 CHD5 CADM3 TRBV4-2 ENSG00000233454 SSH1 IGF2 AC003982.1 CUEDC1 CPVL CRACD MIR4653 PLCL1 RBFADN
HNRNPA1P29 RN7SL39P ATP8B5P LRRC3B MIR7843 ENSG00000279567 ALDH3A1 FOXO3B REV3L AC063923.2 LOC124900561 AC100821.2 CDCA7P1 ENSG00000251735 SLC17A5 TTC5 BATF2 AL355300.1 ENSG00000203709 NAP1L1P1 ENSG00000248375 SLC10A7 MIR4278 XAGE5 ENSG00000230964
PRPF39 ENSG00000250923 SPATA1 SLC20A1 ENSG00000232603 AKAP13 MIR513C ENSG00000251439 XIAP AL359237.1 CENPC ENSG00000229092 AC116913.1 TTLL4 LRRC8E SMIM22 ENSG00000229401 ENSG00000259205 AL356387.1 IFI44L LOC105378242 AL357078.2 MOCS2-DT RPL21P96 ACSL3
DUX4L33 RPS27AP8 UMOD AC105935.2 ENSG00000250247 AL671710.1 JAZF1 PFAS GASK1B-AS1 CD300LF ENSG00000229820 RNF139-DT ZNF568 ENSG00000278892 ENSG00000213604 ENSG00000253691 PSME3 MXI1 ENSG00000227514 ENSG00000283321 GALNT14 DOCK4 ENSG00000257345 TMBIM4 TBC1D4
RNPEP C12orf74 RPS19 RBSN RNA5SP482 ENSG00000271136 SLF2 RPL36P7 TINAGL1 RNU6-420P ENSG00000270475 ENSG00000241257 SLC13A3 SRRM2 C5orf63 ENSG00000248740 LOC100294713 ENSG00000237722 CRK LOC124900226 TMEM132A NRDE2 PXDN DCUN1D1 BAALC
KRTAP19-5 CATSPER2P2 ENSG00000256725 FOXD3 ENSG00000227623 ENSG00000230142 ENSG00000273894 UBTFL9 RPAP3 UBE3B BAHCC1 TRMT1P1 AL355306.2 LOC107985645 PATE4 KF459542.1 YWHAEP4 TTC3 ENTR1 MARCHF3 ENSG00000253915 LOC100288637 OR8J3 ANKRD55 ENSG00000253963
ENSG00000270745 DYNC1H1 KRT18P32 ENSG00000270666 CYP2F1 TSC2 CHCHD4 GDA NAMPTP2 SERPINI1 ENSG00000225022 AL355994.3 MRAS ENSG00000267299 CRACDL MYLK4 PRSS3P4 MT-CO1 SIAH1 ENSG00000227934 GPX6 FRMD3 RN7SL375P ENSG00000240108 ENSG00000229917
DMBT1L1 MICOS13 LOC105379109 IGHV3-79 ENSG00000233492 AC068389.1 PRELID3BP2 VTCN1 PCDH17 PSMA8 ENSG00000278874 ENSG00000271671 ENSG00000254063 AP001085.1 CCDC137 TXNRD1 ENSG00000235349 ENSG00000253218 RAD51C ENSG00000219314 ENSG00000256799 ENSG00000260776 AC114760.2 ERAL1 RN7SL782P
RFC4 IGHD6-25 NCF4 AP000426.1 ARHGAP12 ENSG00000242948 AC245060.2 ADGRA3P1 TMCC1-DT RNU5A-4P VTRNA1-2 UHRF2 ENSG00000267497 DDHD2 ENSG00000225661 BCAR4 CLDN9 CFAP418 SNORD45C YTHDC1 LINC01139 ENSG00000275589 SULT1C3 AL512625.2 ERCC1
ENSG00000228683 TRIM68 ANKRD7 GPBP1L1 PCSK1 PPIEL TDH-AS1 CES1 LOC100287243 TLR10 LOC105372969 RNU4-37P SCAND3 AC007223.1 AC090398.1 ENSG00000271115 DPP8 ENSG00000270411 AHCYP3 INTS2 PPP2R2B-IT1 TSGA10IP RIMS2 ALDOB ENSG00000217776
GPM6B PGBD4 MIR5685 WTAPP1 ENSG00000232799 ENSG00000226570 AC011468.1 ENSG00000202512 CLINT1 SUMO1 LINC01535 CYCSP53 ENSG00000217041 CASC20 CCR6 ENSG00000269181 AC092653.1 ENSG00000280057 CNGB3 LINC02519 ENSG00000255193 LINC01121 SETDB1 AGPS ANKRD13D
LLPH ZDHHC23 LNC-LBCS ITIH5 ENSG00000271013 RNA5SP284 SAMTOR ZBTB16 LINC01331 ENSG00000237861 ENSG00000270812 ENSG00000278181 ACADM AP001178.2 RPL27AP3 LINC00302 PCAT5 ENSG00000224602 SNORA73A COG5 TMEM106B ENSG00000224426 ENSG00000279919 TRIO WEE1
MIR548XHG GUSBP5 DISP2 CAAP1 HDC ENSG00000205449 GAL3ST1 PPFIA2-AS2 CHMP4A ENSG00000224510 CDC42EP1 MAGI1 IGHV3-43 POLR1A HMGCLL1 TAGAP-AS1 AL390962.1 RPL23AP22 TMEM130 IGHD5-12 ENSG00000201533 AC097634.2 RHOH LINC00928 GRM5P1
GLTPD2 RUSC1 LOC100420880 PLOD2 LOC107986400 AC108102.1 ELOA BRD7P5 RASGRF1 ENSG00000205414 ENSG00000279447 TRDJ3 AC119800.1 LINC02480 LINC00635 THG1L ENSG00000244619 AC113194.1 ENSG00000279360 IGHV3-6 MRPL3 AC018814.1 CCDC50 XPO1 AL139280.1
GREB1L ADM AMFR ZBTB44 AC018553.1 MIR5707 LINC00563 COMMD3 PRKCB KHDC1 ENSG00000270160 STT3A CABS1 COL24A1 GGT1 AC078980.1 RNU6-1204P RPL26P5 AC060234.3 PCDHGA10 UBOX5-AS1 RNA5SP409 VIM2P MIR3128 MTRFR
NRN1 NPS CYP2C8 RN7SL81P ABHD4 KHDC4 PAPOLG DCHS2 ENSG00000256351 LINC00345 AC116021.1 ENSG00000250169 CDX2 GABRD RSKR ROCK2 AC009093.2 LOC102723324 ZCCHC9 BCLAF1P2 MAGI2 ENSG00000260518 LOC124905166 SRC ZFAND3
ENSG00000279200 RNU6-839P BMP4 FAM107B USP21 INPP1 RNU6-158P GID4 ENSG00000236030 CUX1 AC010974.1 LOC105371129 SDR16C6P TENT5D ENSG00000126861 RCOR1 MUC5B FKBP9 FBXO15 TRAV8-1 ENSG00000234102 ENSG00000235930 AC009950.1 MIR7-2 SCCPDH
ENSG00000196593 MIR1200 LAMB2 ENSG00000239783 ENSG00000250644 AC092332.1 CALCR ENSG00000218976 GIMAP7 ASCC3 OR8K4P SLITRK1 CICP12 ENSG00000236105 LINC01502 AC008764.2 ENSG00000218803 ENSG00000269533 LOC100420845 RSPRY1 C16orf89 NLRC4 GNL1 TSPAN15 LINC00488
NAP1L5P1 RNU6-237P SLC9A6 TMEM214 CHCT1 FGF13-AS1 LTN1 OSTN RFKP6 LOC124900410 ELMO2 IGBP1C VGLL3 ENSG00000259615 ENSG00000259316 LINC02963 ENSG00000267456 LRRC46 AC018616.1 AL080317.1 ENSG00000281635 ENSG00000268486 AL807757.2 KCNIP3 ENSG00000215351
GAPDHP51 KRTAP20-3 IGFL2-AS1 ENSG00000227905 SLC6A14 LINC01022 C19orf81 LINC02473 HIVEP3 RNU6-544P MT-CO2 TKTL2 AC069542.2 ZBTB7C OR4A41P KCNIP1 RPL13P7 LOC286177 ENSG00000224594 NTN4 ENSG00000249852 PIP4K2B AC022201.2 KIAA1328 AL355314.1
GFM1 ENSG00000223691 ENSG00000248641 OR1J2 HERC6 ENSG00000176343 CLDN2 ATP6V0D1-DT SNORD115-16 ENSG00000278914 MIR4697HG DAB2IP ARMCX2 SEMA6C RNF213-AS1 NISCH RNU4ATAC10P PKD1 ENSG00000282842 TRIM36 RPSAP64 LRRN1 ENSG00000278337 CRTAM PFKFB1
LINC01774 RPL37P13 ADCY3 AC005253.1 ZNF98 GOLGA1 GZMA PUM1 ENSG00000264300 RNU6-968P LOC100421165 RN7SL377P OR10G2 RP2 SERPINB10 ENSG00000250727 ENSG00000279284 ENSG00000256292 AC027279.2 TPT1P5 IL33R LINC02281 EEF1A1P20 LRRC59 FKBP1C
ENSG00000271318 RPL21P99 ENSG00000219807 NF1P3 CCNT2 NAALADL2 LINC02744 DECR2 ENSG00000225221 TLK2 CYP2C23P RPL7AP40 ENSG00000268105 CDH3 ENSG00000235424 ENSG00000229143 LINC02230 ENSG00000264813 ACSM5 MAP3K13 MIR548AU KAT6A ACBD3 ENSG00000267630 ANO8
ENSG00000178596 CEACAM21 AC239803.1 ENSG00000233403 WWOX H3P19 GNAI3 KRT8P6 ENSG00000233526 ENSG00000233531 FST NOD2 NEK11 TEX13C ENSG00000204352 COL4A3 AC034234.1 NEDD9 LOC105369147 AC124057.1 CYP2C9 FAM9C NOL3 FBXO16 SMG6
NRCAM DLGAP1 FXYD2 LPO DPP10-AS1 MTND4LP31 RAD9A ENSG00000253394 NREP TRIM51CP ENSG00000280683 CYP2G1P CSMD1 OR51E1 ANKFY1 ORC4 AC008753.2 ENSG00000214009 ENSG00000225253 RSBN1L PPP2R5C KIAA0930 MIR5705 NCAN RNA5SP509
ENSG00000273536 LINC01564 ENSG00000232702 RN7SL713P FAM25BP OXT AC069234.2 FBLN1 LINC00710 BTBD8 MTSS1 MVP ERCC6 AP001117.1 ENSG00000235748 FAM30A ENSG00000167459 CCKBR CR936218.1 BAZ1B CA3 MROCKI AL591719.2 SEPTIN7P6 DCC
ENSG00000264775 PIKFYVE OR52E8 RFC3P1 AC106870.1 DGAT1 SND1 DPY19L1 ERVV-2 GTPBP4 FAM135A ENSG00000238045 AP000477.2 FAM171A1 AC007679.1 SEPTIN9 AGPAT5 LRIG1 PTGES3P5 TOMM22P4 ENSG00000254273 SDR16C5 RPL24P5 HOXB3 SERPINB11
CCDC157 NR2C1 TAF7L RANBP17 ENSG00000249372 RPL7P10 MIR3660 ENSG00000251435 ENSG00000240291 HERC2P2 RNU6-536P NOXO1 ACP3 CHD6 TDRD12 CDK10 IGHVII-49-1 ENSG00000229067 ENSG00000224943 ENSG00000250100 ENSG00000279378 FKBP3 ENSG00000223873 LOC124903037 AVPR2
VPS28 PLPPR4 SRP68P1 LINC02069 DNASE1 SMG9 RYR3 ADHFE1 SARS2 LOC100133252 FGF7 SNX2 TCN1 ADPRM ENSG00000256661 LINC02914 ENSG00000239465 LINC03133 TMEM92 TRIM5 MIR599 SPRR2E ZC3H12D LINC02941 ENSG00000232407
LINC01448 B3GALT5 RNU1-61P RARRES2P10 LINC02345 ENSG00000203441 ENSG00000282682 POU2F2 ENSG00000206120 RETSAT LCA5L TRPV4 RNU1-16P LARGE2 PTPRG XRN1 RAD51AP2 PCDHA14 ADAM18 ENSG00000273621 GCNT3 MIR4477B ABCB7 ETV5 LSR
ARHGAP45 NLRC5 SNRNP70 AC069285.2 AC018866.1 ROCK1P1 ENSG00000228262 ASCC2 AC008808.2 RNU6-1197P TYMS CALCP TRIM25 TTC39C ENSG00000258996 AC091173.1 RNU6ATAC26P AL117382.2 KLK4 MAP3K3 ZNF570 ENSG00000271482 ENSG00000214178 ENSG00000204818 ENSG00000236857
ENSG00000204110 LINC02213 ENSG00000214525 ENSG00000253799 SCARNA7 LOC100533677 ENOSF1 ENSG00000238132 TMEM132C OTOP1 ENSG00000239455 ENSG00000232699 ENSG00000237956 APOC4 AL359382.1 BCAR3 ENSG00000222515 TXNL1 AC090236.2 ARL5C ENSG00000282912 ENSG00000254140 LOC124900890 HOXC4 SNORD8
FSHB SH3BP4 ENSG00000250971 AC092745.1 PGAM1P1 SMG1P7 RN7SL361P SNORD66 ENSG00000230185 ENSG00000234772 SLC25A14 PKN2 RNU6-1271P A1BG-AS1 ENSG00000252580 ZNF431 RMDN2 AP003071.1 HOXD13 TNFAIP8 RN7SL240P RN7SL606P ADH5 LINC03199 ENSG00000270719
TMEM14B RMND5B ENSG00000256630 CHRNB2 MPHOSPH9 ALKBH2 LINC01809 AC011524.1 SLC44A4 RNF14P3 TAS2R31 RPTN SFMBT1 ENSG00000264930 ENSG00000279233 TTC21A ENSG00000261233 DOCK9 ZNF496 CDK4P1 OR4X7P LOC101926964 DEFB136 ENSG00000279703 AC016526.4
ENSG00000220739 FHAD1 AL512366.1 GNG11 AC091730.1 LINC01837 CACTIN RNU4-42P AC245187.1 ENSG00000217835 ENSG00000257164 MRPS21P5 ENSG00000254332 AC091488.1 GPATCH3 WNT2B RNF225 KRTAP19-6 XXYLT1 RMND1 IGHD ACTA2-AS1 ENSG00000279231 ARL2BPP6 IGLV2-28
ENSG00000123447 NIPAL1 ARMC10 ENSG00000276140 ENSG00000213785 TEX19 AC002128.2 KRT18P56 ENSG00000242960 GRHPR AGBL1 LOC102724700 SAMD8 ENSG00000233352 LIPE AC093277.1 LINC02219 SETD2 NDUFA9P1 OR51R1P RNU6-700P RNA5SP92 MIR6771 DHRS9 ENSG00000188002
QPRT RIMKLB DCAF7 HDLBP SLCO4C1 RPUSD3 AFF1 PTGES3P4 NDUFB5 SKIC8 MKS1 TSPOAP1 PPP2R2A TPTE2 POU2F3 RETNLB SENP5 ASAP3 RN7SL675P LOC124902537 HERPUD1 NUMA1 TRBV24OR9-2 ENSG00000269776 ENSG00000226986
BANF2 ENSG00000270228 GPR26 FER1L5 AC125257.2 ENSG00000224806 ENSG00000280048 TAX1BP1 ENSG00000266076 MIR199A2 STAU1 SOWAHB AL020996.3 ENSG00000233778 RPL19P19 RN7SKP259 BDP1 CCL3-AS1 LINC00871 ENSG00000237945 UBE2J1 AL355803.1 RNU6-737P LINC00540 MBIP
ACTL8 GNG2 SNORD63B PPP1R1C ENSG00000231516 ENSG00000260371 ARG1 LCE2C AC068397.1 CACNA1B-AS2 SNORD63 SPTBN2 GLDN ENSG00000255968 ENSG00000262670 CHFR RNY3 RPS4XP11 ISCA1 ENSG00000259047 ENSG00000279953 LINC03008 AC012404.2 BMP2K MCUR1
AC018767.1 PROX1-AS1 ENSG00000250715 DHFR CXCL5 LOC102724446 ENSG00000257476 UMPS ENSG00000219757 SELL ENSG00000248873 ENSG00000227376 ENSG00000278410 DEPDC1 ENTPD8 RN7SL822P SCN8A ENSG00000270727 ENSG00000278083 DPM1 FAM133A ENSG00000258186 ENSG00000273961 USP17L24 LMO7
FBXW12 ENSG00000253912 RN7SKP130 SNAP47 ZNF19 MEG3 ENSG00000224309 LINC02241 ATP6V1G1P2 TRAV1-2 ME1 LINC01785 CCNYL2 RN7SL586P CASKIN2 AP003174.2 ERN1 ADH6 AL360268.1 BTBD7P2 ENSG00000257360 ALDH7A1 AP2B1P1 AC090415.2 ZNF608
ENSG00000232610 LINC02194 LY6G5C PIK3C2B TYROBP ENSG00000270718 LDHA HPRT1P3 RNF212 TIGD4 LOC124902534 PCNX1 MANEA CENPF COMMD7 ENSG00000235489 LYVE1 LINC00442 KMT5AP2 BEST3 ENSG00000254185 OR52Z1 AC023510.1 ENSG00000157306 TMEM183AP2
OGFRL1 SLITRK3 ACP5 ENSG00000226400 DOK3 MRGPRF-AS1 CAST LINC02607 BTBD3 CLPX UBA6-DT ACTR8 MRPL57P6 ALK PTPA ENSG00000234624 ENSG00000267799 FCRL4 SNORA74D NOX1 IFI6 ENSG00000248925 ENSG00000206702 WBP1 LOC100419092
MORC2 FYN TRMT112P8 SMLR1 NRG3 MIR103B1 NUP35 MIR6813 LOC101928733 LOC100287792 IGLV3-32 SLC38A4 ENSG00000259854 ENSG00000277192 SETD3 RNF31 ENSG00000226121 TUBGCP4 BBS2 LINC02790 DACT2 DNAJB6 AL512488.1 AL138955.1 MTO1
PEG10 ENSG00000270929 PDE11A BRD7P2 VN1R93P SP7 AL390860.1 FBRSL1 SLC25A37 ENSG00000269779 ENSG00000259434 RN7SKP247 SMAD1 GFI1B MAPK8 TANGO2 ENSG00000229325 NPHP3 PDE7A TRAV41 MTDH LOC124900269 CCNT1 RNU6-827P SLC30A10
SNORD115-26 MOV10 ENSG00000213592 DCDC1 AC003992.1 BPIFB2 SOX9 ENSG00000232783 CCDC116 RNF216 RN7SKP43 LOC105373220 MDFIC2 GOLGB1 DDB1 PARL TRANK1 ENSG00000258785 HHIPL2 PRRX2 DNM2 PGCKA1 BPIFA4P SNORD115-27 ENSG00000215326
ANKIB1 LINC01260 KCNK2 SLC51A ENSG00000251483 LOC101927089 PPP1R26-AS1 MREG ASH1L ENSG00000214405 STYK1 ENSG00000256720 GLT8D1 Z92544.2 ENSG00000235431 TRAV21 UBAP2L ZNF571-AS1 RASSF6 LRCH4 RPL13AP5 PPCS ASZ1 ARHGAP26 RIOX2
ENSG00000260846 ZNF75D ENSG00000218300 ZPLD1 MIR3170 TPI1 AC023310.4 ARPC1AP1 AC135050.4 ENSG00000279771 ENSG00000267623 NAA60 GUCY1B2 ZBTB38 ERBIN ENSG00000279172 ENSG00000224570 SIK2 SMIM36 ENSG00000274256 LINC00383 AMBRA1 DIAPH3 PPFIA2-AS1 RN7SL141P
GAS6 RPL23AP71 BFSP2 TTC28-AS1 ENSG00000232273 ZKSCAN1 ENSG00000213150 SELENOV OR8I4P MAEL ENSG00000227055 RTP1 SLC25A30 SCFD1 MIR6839 LHFPL7 C1orf74 CSAG4 ENSG00000236478 AC061975.4 POM121L13P UMAD1 DCT AC005537.1 LCE3E
ELN CTTN ARL13B ENSG00000254979 RN7SL622P C1RL-AS1 CACNG6 MIR1302-4 ATXN2L ENSG00000279839 VARS1 ATP1A1 MSMO1 ENSG00000188646 ENSG00000279579 MIR3129 ENSG00000212789 ARHGEF11 LINC02128 YPEL4 FTCD AC090696.1 DRC7 SRR OTOF
AC104791.1 C11orf58 TARS3 SLC22A14 MIR30E VN1R83P PRKD3 AL136526.1 WFIKKN2 CHD2 PLSCR1 CDKL2 DPH5-DT TIGD2 ENSG00000237074 RNU6-628P TADA2A RYK CNIH3 RDH5 IFI27L2 MIR1268A IFT38 TACR1-AS1 PITPNM1
FSAF1 ENSG00000225358 ZNF347 ALG8 ENSG00000073905 ENSG00000227541 OSCP1 TNRC6A ENSG00000229703 CXorf38 TMEM232 ENSG00000244653 RNU1-96P IGHV3-63 DAAM1 BDNF-AS PCNX2 ENSG00000250474 MIR218-1 OR7E55P AC103858.2 PTOV1P1 ENSG00000223951 FLVCR2-AS1 RIOK3
ENSG00000231147 AC008731.1 MSANTD2 WDR86 LRRC28 SUGT1 ENSG00000226767 ACAD11 KEAP1 SPATA6 C1QTNF7 AUTS2 ENSG00000231703 AC018953.1 FIG4 SLC7A9 POLQ SOD2 STXBP2 RRM1 TPO ABI3BP LRRTM4-AS1 SPN TMPOP2
ING3 ENSG00000258415 PMPCA AC131210.1 ENSG00000278880 LRRC55 LOC105371956 TBX1 LINC02173 LOC124901861 PPP1R36 Z97353.2 RNU6-57P VPS13A HIPK3 HSPB2-C11orf52 MAGED1 NUP155 ENSG00000281608 OR7E130P SDCCAG8 ENSG00000233047 FSIP2 RUVBL2 ENSG00000259963
ENSG00000279373 MOS AC073651.1 SLC17A3 IGKV1D-8 TARID ST7L ENSG00000235366 ENSG00000276064 ENSG00000222693 ABCA8 PPIAP65 SNORA5B ENSG00000234402 LYPD4 LDAH AFMID IGFBP1 PCBP2 GPR88 LOC107984098 ITGAE GINS3 SPACA3 RN7SL542P
AC084866.2 IFNA13 ENSG00000236681 ENSG00000176124 GK AC091885.2 LAT2 ENSG00000253186 MIR4314 ZNF295-AS1 LOC105374768 VPS35L RYR1 PPIE LOC105375614 PSME2P5 GIT1 IPO13 ABCB5 RHBDL3 HRH2 LINC01386 LACTB2 RNA5SP357 AC002094.2
TFAP2B AC022509.4 TTC31 SLAMF7 RIC3 ENSG00000225355 BOLA1 MYHAS INMT-MINDY4 FABP4 AC006042.4 ENSG00000123870 ENSG00000259943 LOC101929297 ZNF419 AC005224.1 BCL2L14 ENSG00000219491 AC005086.2 RPL9P22 AL807757.1 GRIPAP1 MIR592 ENSG00000226443 AC016903.1
MOGAT2 PAFAH1B2P2 PLA1A ARHGEF38 ZMPSTE24 TRBV3-1 RNU6-180P ENSG00000224204 AL358215.1 LINC01933 SGTA PCDHB1-AS1 ENSG00000222438 AC020917.3 MIR367 ENSG00000260680 HYAL4 MPP7 AC073283.2 USF1 ENSG00000239527 FAM47E SEC23A PGAP6 ZNF462
EVA1A AC005618.1 ZSCAN32 AC130371.1 ENSG00000244560 ENSG00000280185 ENSG00000236386 ZNF678 DLD GPC1 CPNE4 FGF14-IT1 LCE6A TMEM109 AARD ENSG00000249293 C2CD5 ENSG00000223612 ENSG00000262352 GPD1L ENSG00000118903 FRG2IP HYPK ARPP21 LINC01587
WWTR1 RPL35A LSP1 PDE8B ENSG00000255368 OTUD3 UBA7 SIPA1L1 RBFOX1 AC023481.1 AC019193.3 MIR103A1 PLD1 NLGN1-AS1 PHYHD1 ITGB7 ENSG00000199815 DPH6-DT ATP2C2 LCE4A ENSG00000253319 CRAT ENSG00000237530 IBA57 ABCB1
GC WWC2-AS1 RGS14 MRPL16 ENSG00000225511 RN7SL555P RNU6-1160P BMF SMARCD3 LINC00415 RTBDN ZFYVE28 SNAP23 RNU7-102P KCNMA1-AS2 CBLN3 PLA2G6 LTBP4 POLR3A GPR89P ACAP3 KIRREL3 RNA5SP519 RFX6 SVIL-AS1
CNOT2 LINC02251 ENSG00000260036 NFYC MTND1P26 IZUMO3 ENSG00000203387 PTCHD4 ENSG00000227454 LINC01753 C2CD4B WHAMM MITF ENSG00000228804 ENSG00000280257 MT-TE PCDH1 IGSF11-AS1 MIR6842 ENSG00000255397 ENSG00000279696 GARS1 TTI1 ENSG00000262262 ENSG00000276116
ENSG00000243609 ZNF558 LOC100287430 FAM110B LOC105378073 LRRC61 RNU6-984P CNGB1 AC091685.1 TXNDC11 AGO4 LOC124900555 PDZD2 PRKCSH AL606970.2 MAGI1-IT1 ENSG00000226411 UBP1 ENSG00000164393 MYL5 OR4G3P PRKG1 GGA3 DPEP1 C11orf68
FAM171A2 ATP5PFP4 FAM13A ENSG00000257289 RNU6-1051P ENSG00000268685 ENSG00000254124 RPS12P6 SNORD115-25 LINC02002 AC004233.3 CALM2 ENSG00000274717 ENSG00000226803 CDYL RNA5SP208 ANO1 IFI30 RNU4-56P AC105180.1 TMCC3 LOC124900263 FEZF1-AS1 AC093423.2 QSOX2
PKP3 ENSG00000269154 TOP3A ENSG00000242358 NRG1 MIR3116-1 RNU6-601P ENSG00000250910 STAG2 MDGA2 MYL2 ENSG00000283511 GFM2 CPSF6P1 ENSG00000236596 DMTF1 STK38L DRAM2 SHOX2 FBLN5 HYDIN ENSG00000256171 LMNB2 AL049552.1 ENSG00000254584
AL355581.1 DGKB AC105105.3 ITPRIPL1 FNDC1 SEPTIN1 ENSG00000243300 SLCO4A1 LOC124900409 ZNF322 RSPH14 ZFP14 KDM3B AC100793.4 ENSG00000253312 PCBP1-AS1 ENSG00000279391 CCDC170 ENSG00000272981 CKMT2-AS1 LINC01770 RPL3 GSPT2 ENSG00000260812 GS1-24F4.2
SMC5 USP40 SEH1L NOL6 RPL13 DENND1B ENSG00000253234 BANP LOC105375844 GNPDA1 ASMER1 ENSG00000257894 ACAD10 ENSG00000264971 RAB11AP2 Metazoa_SRP ANAPC7 LILRB1 ALKAL2 LINC02889 SMG7 MIR6806 MEIS3 ENSG00000196433 ENSG00000227563
AL390061.1 RPL32P26 ENSG00000250913 AC104151.1 TACC1 AC079305.1 CENPK ENSG00000253374 ENSG00000229946 RN7SL616P PDZRN4 ENSG00000250634 ENSG00000226059 RPL19P15 UBE3C ENSG00000225741 KIF23 PIP5K1A ENSG00000278941 GZMK PIN1 PPP1R14A AP000350.7 IGLVV-58 LOC105374989
CENPCP1 ADIRF ENSG00000256164 ENSG00000276859 IGHJ2 ENSG00000257818 ENSG00000226554 MET VN1R105P WAS SKIL HPCA ENSG00000257683 SCUBE1-AS1 ENSG00000237099 SF1 OTUD6B-AS1 ENSG00000249157 LOC124904668 ENSG00000255293 IQCB1 RN7SKP220 ENSG00000229466 TC2N ENSG00000227492
CDC40 AC093283.1 ENSG00000261245 ZC3H14 RNA5SP182 SLC26A8 LINC00886 CDC50A CCDC81 ENSG00000224460 LIMK2P1 ENSG00000235329 SIN3B ENTPD2 PTK2 RNY4P13 TTC28 ENSG00000250563 SNORD115-19 ATP6V1G2 ARHGAP42 LINC00639 PRDX2 CCDC142 PARN
AL162726.4 ENSG00000235629 RPL22P18 KCNQ2 AF230666.2 PIGS LIPC PAX1 WHRN LINC01192 AL158152.2 ENSG00000254518 LOC107986448 AC023442.3 RNF103-CHMP3 LOC124904880 ZNF281 SFMBT2 BBS9 RNU6-812P CLPS ENSG00000278045 WDFY3-AS2 ENSG00000230244 CADM2-AS2
DCST2 HGFAC VIM LINC03152 NAP1L4P3 ABL2 ENSG00000283224 ENSG00000271477 CYP2U1 GRAMD2B ENSG00000213078 TRBV28 ENSG00000237901 TNC AC018645.3 AC007333.2 MOBP ENSG00000279372 ENSG00000236347 BCL2L2 RPLP0P8 ENSG00000267409 ENSG00000242272 ENSG00000260157 ENSG00000226370
ENSG00000238076 ENSG00000279555 RNU6-119P EML4 ENSG00000236244 SLC1A1 ENSG00000260877 LINC02684 LINC01364 AF274854.1 TMPRSS15 LINC01148 SYCP1 NRG4 ENSG00000256774 N4BP2L2 SYN2 ENSG00000214210 AC023824.1 ENSG00000250385 H3P33 NOP53 DDX42 BPNT2P1 ADGRG1
MTCO2P31 AC072062.1 IGLV5-37 ARMH3 EHBP1 ZPR1 DCP1B PTCRA PRR5L UTS2 ENSG00000280032 ATP8B4 ENSG00000261800 B3GNT5 AP000470.1 HEXB GIN1 SORBS1 ENSG00000253784 ENSG00000267287 SHISA7 ENSG00000162685 CFTRP2 PKMYT1 AC078905.1
NME5 MIR4265 LINC00471 MTND4P5 ENSG00000254696 ZNF679 ENSG00000280196 TRAPPC12 TEX9 ZNF160 NHLH2 MCM10 ENSG00000223505 RNU6-328P HELQ STAT4 ENSG00000244142 ENSG00000260724 ENSG00000258754 ENSG00000251182 LINC02472 ZFAT-AS1 KLHL28 ZNF702P ENSG00000241556
FAM193B PPP3CA EPHA5 ALDH1A1 OTUD4 ENSG00000275130 RNA5SP95 LOC105371574 PSCA SLCO1B3 RNU6-990P ENSG00000237746 WDR11 SCAANT1 CLPTM1 SYNJ1 MED12L RPL23AP79 WNK1 AMPD3 DDX5 LINC01985 ENSG00000220267 RABL6 GRIA2
SSR1P2 ENSG00000254069 BCO2 ENSG00000229485 NCLN ENSG00000223495 GFOD3P MIR548AC ZBTB22 Z94721.1 ENSG00000229530 TRPC6P9 AC016687.2 GCM1 NIT2 LINC02741 DEFA1B RNA5SP178 ENSG00000258900 LINS1 SPZ1 NADSYN1 IGLVV-66 RPL7AP50 TRIT1
FNDC3A ENSG00000225169 H3P7 MAS1LP1 LOC101929718 LINC03106 AC022034.4 CNTNAP4 OTX2-AS1 ELFN1 ENSG00000283549 NOX3 LOC124900237 HIGD1B AGAP1 PRSS21 ZFR2 SAMD12 ICA1L ANKRD16 TMEM14A LEMD1 ENSG00000159216 RNF212B RN7SL215P
PTPRD-AS1 RNU1-15P ENSG00000270859 AL359378.1 ENSG00000240919 IQGAP2 MTCO3P45 ENSG00000235102 PLEKHA7 ENSG00000248349 COL6A1 PPP1R14D PDZK1IP1 ALOX15 MRPL39 OFD1 CCDC102A BRD1 ATP6V0A1 GRM5 SNUPN ERVH48-1 MIR3617 OR7E22P ENSG00000253966
ALG1L2 OR11A1 EYA2 EEF1B2P8 NRXN1 RNU6-655P SPMIP7 NQO2 SEC63 RPL26P30 TMEM94 BRINP2 OR2T3 TNFRSF10A-DT DOCK7-DT ENSG00000214273 MTHFD2P3 ENSG00000250482 ECHDC1 ENSG00000189348 ENSG00000229241 LETM1 PARD6G TNRC6C-AS1 TUFT1
RNU7-195P GALNT13 HMGN1P32 SESN1 AC090425.3 PTER HPS5 FASN ENSG00000280987 DMXL1 LOC124900540 ENSG00000258993 CCDC9B RNA5SP400 ENSG00000253707 ELMOD2 SVOPL FRG1FP C3orf86P KIR3DX1 SAMD15 ENSG00000267952 RNA5SP451 ABHD16B ENSG00000182921
ENSG00000249744 SPATA13 ENSG00000278813 C20orf144 ENSG00000202360 MIR4477A DNAJB1P2 SYT6 OR10AE3P LINC01336 TBC1D17 MIR4254 CDC20P1 ADCY7 AL590302.2 DTNBP1 IGKV1D-37 LOC124901995 CELF2 C11orf42 RNU6-351P SNORD109B WDR7 ENSG00000256984 SNX7
SHC2 OR2H1 LYPD1 Y_RNA ENSG00000258462 UNC79 ENSG00000228247 BLACAT1 CCDC25 ENSG00000214533 PARP12 RAPGEF2 PI4KB RNU6-1291P PRDM5 MIR4302 ENSG00000271240 RNU6-525P ENSG00000233437 LINC02299 NARS2 USP19 LINC02470 PLCXD2 EEF1B2P5
TIPARP TDG DHX9 DLG4 RPL27AP6 ENSG00000259990 LINC02064 LINC03062 FBH1 KANK1 FADS1 ZNF816-ZNF321P ENSG00000255365 ENSG00000229840 ADAP1 CSRNP2 LOC105372155 TMEM108 ZNF585B ANKRD20A18P CNN1 RPL27P12 AL669970.1 DPP9-AS1 AL356608.1

Factor: LMNA (lamin A/C)
